# ubiquinone-6 biosynthetic process (GO:1901006)

Organism: Homo sapiens
Source: miEAA, GO Annotations indirect mature

microRNAs (12):
- hsa-miR-100-5p
- hsa-miR-16-5p
- hsa-miR-4251
- hsa-miR-4303
- hsa-miR-4329
- hsa-miR-4524a-3p
- hsa-miR-4524b-3p
- hsa-miR-4727-5p
- hsa-miR-4762-3p
- hsa-miR-5001-3p
- hsa-miR-6738-3p
- hsa-miR-6761-5p
